microRNA set: Venous Thromboembolism
Species: Homo sapiens
Database: miEAA, HMDD precursor

microRNAs (1):
- hsa-mir-150
